Organism: Homo sapiens
Source: Probes & Drugs

Targets (7):
- ALDH1A1 (aldehyde dehydrogenase 1 family member A1): biochemical pActivity 4.4
- GROL: biochemical pActivity 4.98
- HSPE1 (heat shock protein family E (Hsp10) member 1): biochemical pActivity 4.89
- MAPT (microtubule associated protein tau): biochemical pActivity 4.55
- HSPD1 (heat shock protein family D (Hsp60) member 1): biochemical pActivity 4.89
- GROS: biochemical pActivity 4.98
- RORC (RAR related orphan receptor C): biochemical pActivity 4.5

Compound: THIOSTREPTON
